Organism: Sus scrofa
Source: Gene Ontology annotations
Aspect: molecular function
Evidence codes: IEA electronic annotation

Genes annotated directly (1):
- CCR2: enables, IEA

GO term: chemokine (C-C motif) ligand 2 binding
Binding to chemokine (C-C motif) ligand 2.
Identifier: GO:0035715
Synonyms: CCL2 binding
Parent terms: is a C-C chemokine binding
